atopic dermatitis
Xenopus tropicalis, Alliance of Genome Resources disease annotations

An allergic contact dermatitis that is a chronically relapsing inflammatory allergic response located in the skin that causes itching and flaking.

Identifier: DOID:3310
Synonyms: allergic dermatitis; ATOD; atopic dermatitides; atopic eczema; atopic neurodermatitides; atopic neurodermatitis
Parent terms: is a allergic contact dermatitis; is a Immediate Hypersensitivity; is a Genetic Skin Diseases
Evidence codes: IEA electronic annotation

Associated genes (85):
- adam17 (ADAM metallopeptidase domain 17): implicated via orthology, IEA based on Adam17 (Mmu)
- apoc1 (apolipoprotein C-I): implicated via orthology, IEA based on APOC1 (Hsa)
- apoe (apolipoprotein E): implicated via orthology, IEA based on APOE (Hsa)
- bdnf (brain-derived neurotrophic factor): implicated via orthology, IEA based on BDNF (Hsa)
- c3 (complement C3): marker via orthology, IEA based on C3 (Hsa)
- casp1 (caspase 1): implicated via orthology, IEA based on CASP1 (Hsa)
- casp10 (caspase 10): implicated via orthology, IEA based on Casp8 (Mmu)
- casp8 (caspase 8): implicated via orthology, IEA based on Casp8 (Mmu)
- ccl20 (C-C motif chemokine ligand 20): marker via orthology, IEA based on CCL20 (Hsa)
- ccl20.2 (C-C motif chemokine 20 gene 2): marker via orthology, IEA based on CCL20 (Hsa)
- ccl20a (C-C motif chemokine 20): marker via orthology, IEA based on CCL20 (Hsa)
- ccl27 (C-C motif chemokine ligand 27): marker via orthology, IEA based on CCL27 (Hsa)
- ccr2 (chemokine (C-C motif) receptor 2): marker via orthology, IEA based on CCR2 (Hsa), CCR3 (Hsa), CCR5 (Hsa)
- cd40 (CD40 molecule, TNF receptor superfamily member 5): marker via orthology, IEA based on CD40 (Hsa)
- cldn1 (claudin 1): implicated via orthology, IEA based on CLDN1 (Hsa), Cldn1 (Mmu) | marker via orthology, IEA based on CLDN1 (Hsa)
- cldn23 (claudin 23): marker via orthology, IEA based on CLDN23 (Hsa)
- col6a6 (collagen, type VI, alpha 6): implicated via orthology, IEA based on COL6A5 (Hsa)
- ctla4 (cytotoxic T-lymphocyte associated protein 4): implicated via orthology, IEA based on CTLA4 (Hsa) | marker via orthology, IEA based on CTLA4 (Hsa)
- ctse (cathepsin E): implicated via orthology, IEA based on Ctse (Mmu)
- ctsg (cathepsin G): implicated via orthology, IEA based on CMA1 (Hsa)
- dock8 (dedicator of cytokinesis 8): implicated via orthology, IEA based on DOCK8 (Hsa)
- f2 (coagulation factor II, thrombin): marker via orthology, IEA based on F2 (Hsa)
- fcgr1 (Fc receptor, IgG, high affinity I): marker via orthology, IEA based on FCGR2A (Hsa)
- fcrla (high affinity immunoglobulin gamma Fc receptor I): marker via orthology, IEA based on FCGR2A (Hsa)
- fcrlb (Fc receptor like B): marker via orthology, IEA based on FCGR2A (Hsa)
- gstm1 (glutathione S-transferase mu 1): implicated via orthology, IEA based on GSTM1 (Hsa)
- gstt1 (glutathione S-transferase theta 1): implicated via orthology, IEA based on GSTT1 (Hsa)
- havcr1 (hepatitis A virus cellular receptor 1): implicated via orthology, IEA based on TIMD4 (Hsa)
- hnmt (histamine N-methyltransferase): implicated via orthology, IEA based on HNMT (Hsa)
- ifng (interferon gamma): marker via orthology, IEA based on IFNG (Hsa)
- il13ra1 (interleukin 13 receptor subunit alpha 1): marker via orthology, IEA based on IL13RA1 (Hsa)
- il13ra2 (interleukin 13 receptor subunit alpha 2): marker via orthology, IEA based on IL13RA2 (Hsa)
- il18 (interleukin 18 gene 1): marker via orthology, IEA based on IL18 (Hsa) | implicated via orthology, IEA based on IL18 (Hsa), Il18 (Mmu)
- il21r (interleukin 21 receptor): marker via orthology, IEA based on IL21R (Hsa)
- il4r (interleukin 4 receptor): implicated via orthology, IEA based on IL4R (Hsa)
- LOC100485927 (toll-like receptor 2 type-2): implicated via orthology, IEA based on TLR2 (Hsa)
- LOC100488536 (hepatitis A virus cellular receptor 1 homolog): implicated via orthology, IEA based on HAVCR1 (Hsa)
- LOC100490385 (glutathione S-transferase P 1): implicated via orthology, IEA based on GSTP1 (Hsa)
- LOC100491968 (complement C3): marker via orthology, IEA based on C3 (Hsa)
- LOC100492134 (complement C3): marker via orthology, IEA based on C3 (Hsa)
- LOC100492966 (A.superbus venom factor 1): marker via orthology, IEA based on C3 (Hsa)
- LOC100494132 (Fc receptor-like protein 6): marker via orthology, IEA based on FCGR2A (Hsa)
- LOC100494460 (Fc receptor-like protein 2): marker via orthology, IEA based on FCGR2A (Hsa)
- LOC100494615 (ovomucoid): implicated via orthology, IEA based on SPINK5 (Hsa)
- LOC100495962 (toll-like receptor 8): implicated via orthology, IEA based on TLR8 (Hsa)
- LOC100496716 (interleukin-18): implicated via orthology, IEA based on IL18 (Hsa), Il18 (Mmu) | marker via orthology, IEA based on IL18 (Hsa)
- LOC100497762 (complement C3): marker via orthology, IEA based on C3 (Hsa)
- LOC100497914 (complement C3): marker via orthology, IEA based on C3 (Hsa)
- LOC101730710 (glutathione S-transferase P 1): implicated via orthology, IEA based on GSTP1 (Hsa)
- LOC101732468 (hepatitis A virus cellular receptor 1 homolog): implicated via orthology, IEA based on HAVCR1 (Hsa)
- LOC101734099 (complement C3): marker via orthology, IEA based on C3 (Hsa)
- LOC105947414 (adapter protein CIKS): implicated via orthology, IEA based on Traf3ip2 (Mmu)
- LOC105948365 (uncharacterized LOC105948365): implicated via orthology, IEA based on IL4R (Hsa)
- LOC108646250 (complement C3): marker via orthology, IEA based on C3 (Hsa)
- LOC116406858 (high affinity immunoglobulin gamma Fc receptor I-like): marker via orthology, IEA based on FCGR2A (Hsa)
- LOC116406860 (Fc receptor-like protein 3): marker via orthology, IEA based on FCGR2A (Hsa)
- mbl2 (mannose binding lectin 2): implicated via orthology, IEA based on MBL2 (Hsa)
- ms4a1 (membrane spanning 4-domains A1): implicated via orthology, IEA based on MS4A2 (Hsa)
- nfkbia (NFKB inhibitor alpha): implicated via orthology, IEA based on Nfkbia (Mmu)
- nfkbiz (NFKB inhibitor zeta): implicated via orthology, IEA based on Nfkbiz (Mmu)
- ngf (nerve growth factor): marker via orthology, IEA based on NGF (Hsa)
- ngfr (nerve growth factor receptor): marker via orthology, IEA based on NGFR (Hsa)
- nod1 (nucleotide binding oligomerization domain containing 1): implicated via orthology, IEA based on NOD1 (Hsa)
- npsr1 (neuropeptide S receptor 1): implicated via orthology, IEA based on NPSR1 (Hsa)
- nr1i2 (nuclear receptor subfamily 1 group I member 2): implicated via orthology, IEA based on NR1I2 (Hsa)
- ntrk1 (neurotrophic receptor tyrosine kinase 1): marker via orthology, IEA based on NTRK1 (Hsa)
- pcdh1 (protocadherin 1): implicated via orthology, IEA based on PCDH1 (Hsa)
- relb (v-rel avian reticuloendotheliosis viral oncogene homolog B): implicated via orthology, IEA based on Relb (Mmu)
- sell (selectin L): implicated via orthology, IEA based on SELP (Hsa)
- selp (selectin P): implicated via orthology, IEA based on SELP (Hsa)
- shoc2 (SHOC2 leucine-rich repeat scaffold protein): implicated via orthology, IEA based on SHOC2 (Hsa)
- stat6 (signal transducer and activator of transcription 6): implicated via orthology, IEA based on STAT6 (Hsa)
- tgfb1 (transforming growth factor beta 1): implicated via orthology, IEA based on TGFB1 (Hsa)
- timd4 (T cell immunoglobulin and mucin domain containing 4): implicated via orthology, IEA based on HAVCR1 (Hsa)
- tlr2 (toll like receptor 2): implicated via orthology, IEA based on TLR2 (Hsa)
- tlr7 (toll like receptor 7): implicated via orthology, IEA based on TLR7 (Hsa)
- tlr8 (toll like receptor 8): implicated via orthology, IEA based on TLR8 (Hsa)
- tmem79 (transmembrane protein 79): implicated via orthology, IEA based on Tmem79 (Mmu)
- tnf (tumor necrosis factor): implicated via orthology, IEA based on TNF (Hsa)
- tnfaip6 (TNF alpha induced protein 6): marker via orthology, IEA based on TNFAIP6 (Hsa)
- trpv3 (transient receptor potential cation channel, subfamily V, member 3): implicated via orthology, IEA based on Trpv3 (Mmu)
- vdr (vitamin D receptor): implicated via orthology, IEA based on VDR (Hsa)
- wasl (WASP like actin nucleation promoting factor): implicated via orthology, IEA based on Wasl (Mmu)
- XB22062350 (provisional ortholog of N-acetyltransferase 2): implicated via orthology, IEA based on NAT2 (Hsa)
- XB5960289 (provisional ortholog of Fc receptor like 4): marker via orthology, IEA based on FCGR2A (Hsa)
